Organism: Dictyostelium discoideum
Source: Gene Ontology annotations
Aspect: cellular component
Evidence codes: IBA biological aspect of ancestor

Genes annotated directly (2):
- pex13 (SH3 domain-containing protein): part of, IBA
- pex14 (peroxin 14): part of, IBA

GO term: peroxisomal importomer complex
A protein complex responsible for transporting proteins into the peroxisomal matrix. An example of this complex is Pex14 found in S. cerevisae which has 9 core components and 12 transient interaction partners.
Identifier: GO:1990429
Synonyms: peroxisomal import pore; peroxisomal protein import machinery
Parent terms: is a transporter complex
